middle ear (part 2 of 2)
Mus musculus, Alliance of Genome Resources curated wild-type expression

Identifier: EMAPA:17000
Parent terms: part of ear
Child terms with annotated genes: middle ear mesenchyme (28); tubotympanic recess (9); pharyngo-tympanic tube (264); ossicle (19); middle ear epithelium (12); ossicle cartilage condensation (3); ossicle pre-cartilage condensation (15); joint of auditory ossicle (3)
Aspect: anatomical structure

Genes expressed here, continued:
- Lhx4: (TS22, RNA in situ) PMID:14681479
- Lig1: (TS22, RNA in situ) PMID:14681479
- Lipg: (TS22, RNA in situ) PMID:14681479
- Lix1: (TS22, RNA in situ) PMID:14681479
- Llgl1: (TS22, RNA in situ) PMID:14681479
- Lmo2: (TS22, RNA in situ) PMID:14681479
- Lrp5: (TS22, RNA in situ) PMID:14681479
- Lrp6: (TS22, RNA in situ) PMID:14681479
- Lsamp: (TS22, RNA in situ) PMID:14681479
- Lta4h: (TS22, RNA in situ) PMID:14681479
- Macroh2a1: (TS22, RNA in situ) PMID:14681479
- Man1a: (TS22, RNA in situ) PMID:14681479
- Man1a2: (TS22, RNA in situ) PMID:14681479
- Mansc1 (MANSC domain containing 1): (TS22, RNA in situ) PMID:14681479
- Maoa: (TS22, RNA in situ) PMID:14681479
- Map2k2: (TS22, RNA in situ) PMID:14681479
- Map3k2: (TS22, RNA in situ) PMID:14681479
- Map3k5: (TS22, RNA in situ) PMID:14681479
- Map4k3: (TS22, RNA in situ) PMID:14681479
- Mapk1: (TS22, RNA in situ) PMID:14681479
- Mapk3: (TS22, RNA in situ) PMID:14681479
- Mapk6: (TS22, RNA in situ) PMID:14681479
- Mapk8ip2: (TS22, RNA in situ) PMID:14681479
- Marcksl1: (TS22, RNA in situ) PMID:14681479
- Mccc1: (TS22, RNA in situ) PMID:14681479
- Mcm5 (minichromosome maintenance complex component 5): (TS22, RNA in situ) PMID:14681479
- Mcm7: (TS22, RNA in situ) PMID:14681479
- Mdh1: (TS22, RNA in situ) PMID:14681479
- Mdh2: (TS22, RNA in situ) PMID:14681479
- Mdk: (TS22, RNA in situ) PMID:14681479
- Me3: (TS22, RNA in situ) PMID:14681479
- Mecp2: (TS22, RNA in situ) PMID:14681479
- Med14: (TS22, RNA in situ) PMID:14681479
- Meis2: (TS22, RNA in situ) PMID:14681479
- Melk: (TS22, RNA in situ) PMID:14681479
- Memo1: (TS22, RNA in situ) PMID:14681479
- Mettl6: (TS22, RNA in situ) PMID:14681479
- Mgat5: (TS22, RNA in situ) PMID:14681479
- Mgst1: (TS22, RNA in situ) PMID:14681479
- Mid2: (TS22, RNA in situ) PMID:14681479
- Mif: (TS22, RNA in situ) PMID:14681479
- Mis18a: (TS22, RNA in situ) PMID:14681479
- Mki67: (TS22, RNA in situ) PMID:14681479
- Msmo1: (TS22, RNA in situ) PMID:14681479
- Msto1: (TS22, RNA in situ) PMID:14681479
- Msx1: (TS20, RNA in situ) PMID:12701100
- Msx2 (msh homeobox 2): (TS20, RNA in situ) PMID:12701100
- mt-Atp6: (TS22, RNA in situ) PMID:14681479
- mt-Co3: (TS22, RNA in situ) PMID:14681479
- Mtap: (TS22, RNA in situ) PMID:14681479
- Mtf2: (TS22, RNA in situ) PMID:14681479
- Mthfd1: (TS22, RNA in situ) PMID:14681479
- Mthfd1l: (TS22, RNA in situ) PMID:14681479
- Mthfd2: (TS22, RNA in situ) PMID:14681479
- Mthfs: (TS22, RNA in situ) PMID:14681479
- Mthfsl: (TS22, RNA in situ) PMID:14681479
- Mtmr1: (TS22, RNA in situ) PMID:14681479
- Mtpn: (TS22, RNA in situ) PMID:14681479
- Mvk: (TS22, RNA in situ) PMID:14681479
- Myb: (TS22, RNA in situ) PMID:14681479
- Mybbp1a: (TS22, RNA in situ) PMID:14681479
- Mylip (myosin regulatory light chain interacting protein): (TS22, RNA in situ) PMID:14681479
- Nars1: (TS22, RNA in situ) PMID:14681479
- Ndufa1: (TS22, RNA in situ) PMID:14681479
- Ndufa10: (TS22, RNA in situ) PMID:14681479
- Ndufab1: (TS22, RNA in situ) PMID:14681479
- Ndufb10: (TS22, RNA in situ) PMID:14681479
- Ndufs1: (TS22, RNA in situ) PMID:14681479
- Ndufs2: (TS22, RNA in situ) PMID:14681479
- Ndufs3: (TS22, RNA in situ) PMID:14681479
- Ndufs5: (TS22, RNA in situ) PMID:14681479
- Negr1: (TS22, RNA in situ) PMID:14681479
- Nek7: (TS22, RNA in situ) PMID:14681479
- Neurog1: (TS22, RNA in situ) PMID:17953485
- Nf2: (TS22, RNA in situ) PMID:14681479
- Nfrkb: (TS22, RNA in situ) PMID:14681479
- Nfs1: (TS22, RNA in situ) PMID:14681479
- Ngfr: (TS22, RNA in situ) PMID:14681479
- Nkx2-4: (TS22, RNA in situ) PMID:14681479
- Nme1: (TS22, RNA in situ) PMID:14681479
- Nme2: (TS22, RNA in situ) PMID:14681479
- Nme6: (TS22, RNA in situ) PMID:14681479
- Nme7: (TS22, RNA in situ) PMID:14681479
- Nog: (TS24, knock-in reporter) PMID:18096605
- Notch3: (TS22, RNA in situ) PMID:14681479
- Nr1d2: (TS22, RNA in situ) PMID:14681479
- Nr2f2: (TS22, RNA in situ) PMID:14681479
- Nr2f6: (TS22, RNA in situ) PMID:14681479
- Nr5a2: (TS22, RNA in situ) PMID:14681479
- Nrip1: (TS22, RNA in situ) PMID:14681479
- Nrtn: (TS22, RNA in situ) PMID:14681479
- Nt5c2: (TS22, RNA in situ) PMID:14681479
- Ntan1: (TS22, RNA in situ) PMID:14681479
- Ntf3: (TS22, RNA in situ) PMID:14681479
- Nudc: (TS22, RNA in situ) PMID:14681479
- Nudt21: (TS22, RNA in situ) PMID:14681479
- Ocln: (TS22, RNA in situ) PMID:14681479
- Odc1: (TS22, RNA in situ) PMID:14681479
- Ogdh: (TS22, RNA in situ) PMID:14681479
- Ogt (O-linked N-acetylglucosamine (GlcNAc) transferase (UDP-N-acetylglucosamine:polypeptide-N-acetylglucosaminyl transferase)): (TS22, RNA in situ) PMID:14681479
- Os9: (TS22, RNA in situ) PMID:14681479
- Pafah1b2: (TS22, RNA in situ) PMID:14681479
- Paics: (TS22, RNA in situ) PMID:14681479
- Pank1: (TS22, RNA in situ) PMID:14681479
- Papola: (TS22, RNA in situ) PMID:14681479
- Parva: (TS22, RNA in situ) PMID:14681479
- Patz1: (TS22, RNA in situ) PMID:14681479
- Paxbp1: (TS22, RNA in situ) PMID:14681479
- Pbk: (TS22, RNA in situ) PMID:14681479
- Pcdh17: (TS22, RNA in situ) PMID:14681479
- Pcdh9: (TS22, RNA in situ) PMID:14681479
- Pcdha: (TS22, RNA in situ) PMID:14681479
- Pcdhg: (TS22, RNA in situ) PMID:14681479
- Pck2: (TS22, RNA in situ) PMID:14681479
- Pcp4: (TS22, RNA in situ) PMID:14681479
- Pcx: (TS22, RNA in situ) PMID:14681479
- Pcyt1b: (TS22, RNA in situ) PMID:14681479
- Pcyt2: (TS22, RNA in situ) PMID:14681479
- Pde1a: (TS22, RNA in situ) PMID:14681479
- Pde4d: (TS22, RNA in situ) PMID:14681479
- Pde5a: (TS22, RNA in situ) PMID:14681479
- Pde6d: (TS22, RNA in situ) PMID:14681479
- Pde7b: (TS22, RNA in situ) PMID:14681479
- Pdk1: (TS22, RNA in situ) PMID:14681479
- Pdk3 (pyruvate dehydrogenase kinase, isoenzyme 3): (TS22, RNA in situ) PMID:14681479
- Pds5a (PDS5 cohesin associated factor A): (TS22, RNA in situ) PMID:14681479
- Pds5b: (TS22, RNA in situ) PMID:14681479
- Pex14: (TS22, RNA in situ) PMID:14681479
- Pfkl (phosphofructokinase, liver, B-type): (TS22, RNA in situ) PMID:14681479
- Pgam1: (TS22, RNA in situ) PMID:14681479
- Pgam2: (TS22, RNA in situ) PMID:14681479
- Pgk1: (TS22, RNA in situ) PMID:14681479
- Pgrmc1: (TS22, RNA in situ) PMID:14681479
- Phgdh: (TS22, RNA in situ) PMID:14681479
- Pi4k2a: (TS22, RNA in situ) PMID:14681479
- Pigf: (TS22, RNA in situ) PMID:14681479
- Pigq: (TS22, RNA in situ) PMID:14681479
- Pigv: (TS22, RNA in situ) PMID:14681479
- Pik3r3 (phosphoinositide-3-kinase regulatory subunit 3): (TS22, RNA in situ) PMID:14681479
- Pip5k1a: (TS22, RNA in situ) PMID:14681479
- Pkia: (TS22, RNA in situ) PMID:14681479
- Pklr: (TS22, RNA in situ) PMID:14681479
- Pkm: (TS22, RNA in situ) PMID:14681479
- Pla2g12a: (TS22, RNA in situ) PMID:14681479
- Pla2g4a: (TS22, RNA in situ) PMID:14681479
- Pla2g4e (phospholipase A2, group IVE): (TS22, RNA in situ) PMID:14681479
- Plcb3: (TS22, RNA in situ) PMID:14681479
- Plcd1: (TS22, RNA in situ) PMID:14681479
- Plcd3: (TS22, RNA in situ) PMID:14681479
- Plcl2: (TS22, RNA in situ) PMID:14681479
- Pln: (TS22, RNA in situ) PMID:14681479
- Plod1: (TS22, RNA in situ) PMID:14681479
- Plpp1: (TS22, RNA in situ) PMID:14681479
- Plxna3: (TS22, RNA in situ) PMID:14681479
- Plxnb1: (TS22, RNA in situ) PMID:14681479
- Plxnb2: (TS22, RNA in situ) PMID:14681479
- Pmel: (TS22, RNA in situ) PMID:14681479
- Pnck: (TS22, RNA in situ) PMID:14681479; (TS22, RNA in situ) PMID:17953485
- Pnp: (TS22, RNA in situ) PMID:14681479
- Pnrc1: (TS22, RNA in situ) PMID:14681479
- Podxl: (TS22, RNA in situ) PMID:14681479
- Pola2: (TS22, RNA in situ) PMID:14681479
- Pold1: (TS22, RNA in situ) PMID:14681479
- Polr2b: (TS22, RNA in situ) PMID:14681479
- Polr3h: (TS22, RNA in situ) PMID:14681479
- Por: (TS22, RNA in situ) PMID:14681479
- Ppt1: (TS22, RNA in situ) PMID:14681479
- Prdx1 (peroxiredoxin 1): (TS22, RNA in situ) PMID:14681479
- Prdx2: (TS22, RNA in situ) PMID:14681479
- Prim1: (TS22, RNA in situ) PMID:14681479
- Prim2: (TS22, RNA in situ) PMID:14681479
- Prkag2: (TS22, RNA in situ) PMID:14681479
- Prkcz: (TS22, RNA in situ) PMID:14681479
- Prmt2: (TS22, RNA in situ) PMID:14681479
- Prpf40a: (TS22, RNA in situ) PMID:14681479
- Psap: (TS22, RNA in situ) PMID:14681479
- Psmc3: (TS22, RNA in situ) PMID:14681479
- Ptbp2: (TS22, RNA in situ) PMID:14681479
- Ptch1: (TS23, RNA in situ) PMID:29139542
- Ptdss1: (TS22, RNA in situ) PMID:14681479
- Ptgds (prostaglandin D2 synthase (brain)): (TS22, RNA in situ) PMID:14681479
- Ptges: (TS22, RNA in situ) PMID:14681479
- Ptgs1 (prostaglandin-endoperoxide synthase 1): (TS22, RNA in situ) PMID:14681479
- Ptprd: (TS22, RNA in situ) PMID:14681479
- Ptpru: (TS22, RNA in situ) PMID:14681479
- Pygl: (TS22, RNA in situ) PMID:14681479
- Rad21: (TS22, RNA in situ) PMID:14681479
- Rad54b: (TS22, RNA in situ) PMID:14681479
- Rara: (TS22, RNA in situ) PMID:14681479
- Rars1: (TS22, RNA in situ) PMID:14681479
- Rcan1: (TS22, RNA in situ) PMID:14681479
- Rdh10: (TS22, RNA in situ) PMID:14681479; (TS26, RNA in situ) PMID:18399539; 1 more
- Rfx7: (TS22, RNA in situ) PMID:14681479
- Rnf11: (TS22, RNA in situ) PMID:14681479
- Rnf149: (TS22, RNA in situ) PMID:14681479
- Ror1: (TS22, RNA in situ) PMID:14681479
- Rpp14: (TS22, RNA in situ) PMID:14681479
- Rpp25: (TS22, RNA in situ) PMID:14681479
- Rps6ka2: (TS22, RNA in situ) PMID:14681479
- Rrm1: (TS22, RNA in situ) PMID:14681479
- Rrm2: (TS22, RNA in situ) PMID:14681479
- Rrm2b: (TS22, RNA in situ) PMID:14681479
- Ryk: (TS22, RNA in situ) PMID:14681479
- S100a10: (TS22, RNA in situ) PMID:14681479
- Satb1: (TS22, RNA in situ) PMID:14681479
- Scaf4: (TS22, RNA in situ) PMID:14681479
- Scd2: (TS22, RNA in situ) PMID:14681479
- Sdha: (TS22, RNA in situ) PMID:14681479
- Sdhb: (TS22, RNA in situ) PMID:14681479
- Sdhc (succinate dehydrogenase complex, subunit C, integral membrane protein): (TS22, RNA in situ) PMID:14681479
- Sem1: (TS22, RNA in situ) PMID:14681479
- Sema3a: (TS22, RNA in situ) PMID:14681479
- Sema3c (sema domain, immunoglobulin domain (Ig), short basic domain, secreted, (semaphorin) 3C): (TS22, RNA in situ) PMID:14681479
- Sema5a: (TS22, RNA in situ) PMID:14681479
- Sephs2: (TS22, RNA in situ) PMID:14681479
- Septin5: (TS22, RNA in situ) PMID:14681479
- Septin7: (TS22, RNA in situ) PMID:14681479
- Serpinf1: (TS22, RNA in situ) PMID:14681479
- Setd5: (TS22, RNA in situ) PMID:14681479
- Sfn: (TS22, RNA in situ) PMID:14681479
- Sgk3: (TS22, RNA in situ) PMID:14681479
- Sgpl1: (TS22, RNA in situ) PMID:14681479
- Siah1b: (TS22, RNA in situ) PMID:14681479
- Sik1: (TS22, RNA in situ) PMID:14681479
- Six1: (TS20, RNA in situ) PMID:18219393
- Slc13a1: (TS22, RNA in situ) PMID:14681479
- Slc16a1: (TS22, RNA in situ) PMID:14681479
- Slc19a1: (TS22, RNA in situ) PMID:14681479
- Slc22a17: (TS22, RNA in situ) PMID:14681479
- Slc25a3: (TS22, RNA in situ) PMID:14681479
- Slc35b4: (TS22, RNA in situ) PMID:14681479
- Slc38a10: (TS22, RNA in situ) PMID:14681479
- Slc38a7: (TS22, RNA in situ) PMID:14681479
- Slc39a1: (TS22, RNA in situ) PMID:14681479
- Slit2: (TS22, RNA in situ) PMID:14681479
- Smad1: (TS22, RNA in situ) PMID:14681479
- Smarca4: (TS22, RNA in situ) PMID:14681479
- Smc1a: (TS22, RNA in situ) PMID:14681479
- Smc2 (structural maintenance of chromosomes 2): (TS22, RNA in situ) PMID:14681479
- Smc4: (TS22, RNA in situ) PMID:14681479
- Smim11: (TS22, RNA in situ) PMID:14681479
- Smpd2: (TS22, RNA in situ) PMID:14681479
- Snw1: (TS22, RNA in situ) PMID:14681479
- Sod1: (TS22, RNA in situ) PMID:14681479
- Son: (TS22, RNA in situ) PMID:14681479
- Sox11: (TS22, RNA in situ) PMID:14681479
- Sox5: (TS22, RNA in situ) PMID:14681479
- Sox9: (TS22, RNA in situ) PMID:14681479
- Spast: (TS22, RNA in situ) PMID:14681479
- Spcs1: (TS22, RNA in situ) PMID:14681479
- Spdef: (TS22, RNA in situ) PMID:14681479
- Srebf1 (sterol regulatory element binding transcription factor 1): (TS22, RNA in situ) PMID:14681479
- Srgap3: (TS22, RNA in situ) PMID:14681479
- Srpk1: (TS22, RNA in situ) PMID:14681479
- Sst: (TS22, RNA in situ) PMID:14681479; (TS22, RNA in situ) PMID:17953485
- St6gal1: (TS22, RNA in situ) PMID:14681479
- Stil: (TS22, RNA in situ) PMID:14681479
- Stk25: (TS22, RNA in situ) PMID:14681479
- Stk26: (TS22, RNA in situ) PMID:14681479
- Stmn3 (stathmin-like 3): (TS22, RNA in situ) PMID:14681479
- Sucla2: (TS22, RNA in situ) PMID:14681479
- Suclg1 (succinate-CoA ligase, GDP-forming, alpha subunit): (TS22, RNA in situ) PMID:14681479
- Suclg2: (TS22, RNA in situ) PMID:14681479
- Sult2b1: (TS22, RNA in situ) PMID:14681479
- Syncrip: (TS22, RNA in situ) PMID:14681479
- Syne2: (TS22, RNA in situ) PMID:14681479
- Syt13: (TS22, RNA in situ) PMID:14681479
- Syt7: (TS22, RNA in situ) PMID:14681479
- Tab2: (TS22, RNA in situ) PMID:14681479
- Tbk1 (TANK-binding kinase 1): (TS22, RNA in situ) PMID:14681479
- Tcf4: (TS22, RNA in situ) PMID:14681479
- Tcf7l2: (TS22, RNA in situ) PMID:17953485; (TS22, RNA in situ) PMID:14681479
- Tecr: (TS22, RNA in situ) PMID:14681479
- Tenm1: (TS22, RNA in situ) PMID:14681479
- Tff1: (TS22, RNA in situ) PMID:14681479
- Tgfbr1: (TS22, RNA in situ) PMID:14681479
- Tgif2: (TS22, RNA in situ) PMID:14681479
- Thrsp: (TS22, RNA in situ) PMID:14681479
- Tkt: (TS22, RNA in situ) PMID:14681479
- Tle5: (TS22, RNA in situ) PMID:14681479
- Tlx1: (TS22, RNA in situ) PMID:14681479
- Tmeff1: (TS22, RNA in situ) PMID:14681479
- Tmem131l: (TS22, RNA in situ) PMID:17953485; (TS22, RNA in situ) PMID:14681479
- Tmem14c (transmembrane protein 14C): (TS23, RNA in situ) PMID:21267068
- Tmem176b (transmembrane protein 176B): (TS22, RNA in situ) PMID:14681479
- Tmem50b: (TS22, RNA in situ) PMID:14681479
- Tmod3: (TS22, RNA in situ) PMID:14681479
- Tnni3: (TS22, RNA in situ) PMID:14681479
- Tnrc6a: (TS22, RNA in situ) PMID:14681479
- Tomm70a (translocase of outer mitochondrial membrane 70A): (TS22, RNA in situ) PMID:14681479
- Top2a: (TS22, RNA in situ) PMID:14681479
- Tpi1: (TS22, RNA in situ) PMID:14681479
- Trappc10: (TS22, RNA in situ) PMID:14681479
- Trim25: (TS22, RNA in situ) PMID:14681479
- Trit1: (TS22, RNA in situ) PMID:14681479
- Trp53bp2: (TS22, RNA in situ) PMID:14681479
- Trp53inp1: (TS22, RNA in situ) PMID:14681479
- Tubb4a: (TS22, RNA in situ) PMID:14681479
- Twf1: (TS22, RNA in situ) PMID:14681479
- Txnip: (TS22, RNA in situ) PMID:14681479
- Txnrd1: (TS22, RNA in situ) PMID:14681479
- Tyms: (TS22, RNA in situ) PMID:14681479
- Ube2g2: (TS22, RNA in situ) PMID:14681479
- Ube3b: (TS22, RNA in situ) PMID:14681479
- Ube3c: (TS22, RNA in situ) PMID:14681479
- Ube4b: (TS22, RNA in situ) PMID:14681479
- Uchl1: (TS22, RNA in situ) PMID:14681479
- Uck2: (TS22, RNA in situ) PMID:14681479
- Ugdh: (TS22, RNA in situ) PMID:14681479
- Ugt1a6a: (TS22, RNA in situ) PMID:14681479
- Ugt1a6b: (TS22, RNA in situ) PMID:14681479
- Uox (urate oxidase): (TS22, RNA in situ) PMID:14681479
- Uqcr10: (TS22, RNA in situ) PMID:14681479
- Uqcr11: (TS22, RNA in situ) PMID:14681479
- Uqcrc1: (TS22, RNA in situ) PMID:14681479
- Uqcrc2: (TS22, RNA in situ) PMID:14681479
- Uqcrh: (TS22, RNA in situ) PMID:14681479
- Urod: (TS22, RNA in situ) PMID:14681479
- Vdac2: (TS22, RNA in situ) PMID:14681479
- Vdr: (TS22, RNA in situ) PMID:14681479
- Wnk1: (TS22, RNA in situ) PMID:14681479
- Wnt10a (WNT family member 10A): (TS22, RNA in situ) PMID:14681479
- Wnt4: (TS22, RNA in situ) PMID:14681479
- Wnt6: (TS22, RNA in situ) PMID:14681479
- Wnt7a: (TS22, RNA in situ) PMID:17953485; (TS22, RNA in situ) PMID:14681479
- Wnt7b: (TS22, RNA in situ) PMID:14681479; (TS22, RNA in situ) PMID:17953485
- Wnt8a: (TS22, RNA in situ) PMID:14681479
- Wnt9b: (TS22, RNA in situ) PMID:14681479
- Xpo1: (TS22, RNA in situ) PMID:14681479
- Yars1: (TS22, RNA in situ) PMID:14681479
- Ywhae: (TS22, RNA in situ) PMID:14681479
- Ywhag: (TS22, RNA in situ) PMID:14681479
- Ywhah: (TS22, RNA in situ) PMID:14681479
- Zfand5: (TS22, RNA in situ) PMID:14681479
- Zfp503: (TS22, RNA in situ) PMID:14681479
- Zfp516: (TS22, RNA in situ) PMID:14681479
- Zfp788: (TS22, RNA in situ) PMID:14681479

Further genes annotated to more specific terms (244):
1700025G04Rik, 2900026A02Rik, 3110099E03Rik, 4930555G01Rik, Abhd17c, Acan, Acvr2b, Adgre1, Adgrg1, Ahr, Aimp1, Ap1m2, Apex1, Aqp1, Arhgap25, Arhgef19, Arl8b, Astn2, Atf7ip, Atl2, Axin2, Barx1, Barx2, Bbs9, Bcl11a,
Bmp2, Bmp3, Bmp5, Bmp7, Cadm1, Capg, Casp6, Cblc, Ccn2, Cd34, Cd9, Cdca7l, Cdcp1, Cdkn1a, Cebpa, Cetn3, Cfap161, Cldn4, Col17a1, Col2a1, Cpxm1, Cxadr, Cxcl12, Cyp2f2, Cytl1,
Dazap2, Dcaf4, Dchs2, Dennd2c, Dhx9, Dock7, Dsc2, Dsg2, Dsp, Dstn, Dtx2, Ece1, Egfr, Emb, Emp2, Eps8l2, Erbb2, Esrp2, Etl4, F11r, F3, F8a, Fbxo11, Fermt1, Firre,
Fiz1, Fjx1, Flrt3, Foxc1, Fras1, Frem2, Frk, Gdf6, Gjb3, Gm16434, Gm3099, Gm5648, Gm6676, Gpc4, Gpr50, Grb7, Grhl3, Gsc, Herc3, Hes1, Hip1r, Hmga1, Hmga1b, Hpn, Htra1,
Ier5l, Ifnlr1, Igsf9, Inhba, Irf6, Ist1, Ivns1abp, Jag1, Jag2, Jup, Kdm5b, Kif13a, Kif2c, Kpna1, Krt10, Krt13, Krt15, Krt16, Krt18, Krt19, Krt5, Krt6a, Krt7, Krt8, Lama3,
Lama5, Lamb1, Large2, Lin7a, Lrrc32, Luzp1, Map3k1, Mapk13, Mdm2, Megf6, Mfge8, Mfsd2a, Micall1, Mir204, Mir23b, Mir291a, Mir291b, Mrps27, Mt1, Mt2, Mtx1, Muc5ac, Muc5b, Mycl, Myh9,
Nectin4, Nfil3, Ngf, Nherf1, Nkx3-2, Nop14, Npnt, Nrarp, Orc5, Paqr6, Pard6g, Pax1, Pbx3, Pcna, Pdgfa, Pdgfc, Pdlim1, Pdxk, Perp, Pgrmc2, Phf14, Pkp1, Plekha7, Plekhg3, Ppil1,
Ppp1r13l, Ppp1r3b, Prr15, Prrx1, Prxl2a, Psen1, Psma1, Psmd12, Pus3, Rab27b, Rab38, Rarg, Rcc2, Reg3g, Ripk4, Rnf138, Runx1, Runx2, Sack1f, Scd3, Scn5a, Scnn1g, Sema3f, Serpinb5, Slc12a2,
Slc24a5, Slc39a10, Smad3, Snx31, Snx5, Sostdc1, Spats2l, Spint2, Spon1, Sptlc3, St14, Stk40, Stxbp2, Svil, Tacc1, Taco1, Tacstd2, Tbx1, Tcaf2, Tead3, Tfap2a, Tfap2b, Tle3, Tmem132c, Tmem70,
Tmprss6, Tnc, Tpd52, Trim29, Trp63, Tshz1, Twist2, Ube2e1, Uhrf1, Upk1b, Vav3, Vill, Zbtb7b, Zeb2, Zfp219, Zfp462, Zfp599, Zfp664, Zfp87
